Melatonin receptor type 1A (MTNR1A)
Therapeutic Target Database, successful target

Gene: MTNR1A
Synonyms: Mel1a receptor; Mel1AR; Mel-1A-R
Class: GPCR rhodopsin
Function: Likely to mediate the reproductive and circadian actions of melatonin. The activity of this receptor is mediated by pertussis toxin sensitive G proteins that inhibit adenylate cyclase activity. High affinity receptor for melatonin.

Drugs by highest clinical status
Approved: Melatonin (binder); Tasimelteon (agonist); Ramelteon (modulator)
Phase 2: LY-156735 (agonist); Neu-P11 (agonist)
Withdrawn from market: Agomelatine (agonist)
Terminated: Luzindole (modulator); S-20928 (modulator); GR-133347 (modulator); GR-131663 (modulator); SL-18.1616 (agonist)
Investigative: IIK7 (agonist); [125I]SD6 (agonist); GR 196429 (agonist); 2-methoxy-alpha,beta-didehydro-agomelatine (agonist); difluoroagomelatine (agonist); 4P-PDOT (antagonist); S22153 (antagonist); S26284 (agonist); (hydroxymethylphenyl)agomelatine (antagonist); S24773 (agonist); N-(2,3-Dihydro-1H-phenalen-2-yl)-acetamide (inhibitor); CBOBNEA (agonist); EFPPEA (agonist); 5-HEAT (agonist); BOMPPA (agonist); 2-[125I]melatonin (agonist); isoamyl-agomelatine (agonist); [125I]S70254 (agonist); GR 128107 (agonist); 6-Cl-MLT (agonist); N-acetylserotonin (inhibitor); AAE-M-PBP-amine (agonist); UCM 793 (agonist); UCM 549 (antagonist); S24014 (agonist); [125I]DIV880 (agonist); S26131 (antagonist); 5-methoxy-luzindole (agonist); 2-(indolin-1yl)-melatonin (antagonist); 6-hydroxymelatonin (agonist); UCM 765 (agonist); K185 (antagonist); DH97 (antagonist); CIFEA (agonist); UCM 724 (antagonist); N-(2,3,4,9-Tetrahydro-1H-carbazol-3-yl)-acetamide (inhibitor); 5-methoxycarbonylamino-N-acetyltryptamine (inhibitor); N-(3-(2-ethoxy-5-methoxyphenyl)propyl)acetamide (inhibitor); Beta-methylmelatonin (inhibitor); UCM-454 (inhibitor); N-(3-(4-hydroxy-3-methoxyphenyl)propyl)acetamide (inhibitor); N-(3-(5-methoxy-2-propoxyphenyl)propyl)acetamide (inhibitor); N-(3-(3-methoxyphenyl)propyl)propionamide (inhibitor); N-(3-(2-hydroxy-5-methoxyphenyl)propyl)acetamide (inhibitor); N-(2-(5-methoxybenzofuran-3-yl)ethyl)acetamide (inhibitor); Beta,beta-dimethylmelatonin (inhibitor); N-(3-(3-methoxyphenyl)propyl)acetamide (inhibitor); N-(3-(3-methoxyphenyl)-3-phenylallyl)acetamide (inhibitor); N-(3-(2,5-dimethoxyphenyl)propyl)acetamide (inhibitor); 2-iodo-melatonin (agonist); 4-(4-butylpiperidin-1-yl)-1-o-tolylbutan-1-one (inhibitor)
